Organism: Homo sapiens
Source: CellMarker 2.0
Tissue: Brain
Condition: normal

Marker genes (6):
- GNLY (granulysin): experiment (PMID 33592174)
- GZMA (granzyme A): experiment (PMID 33592174)
- GZMB (granzyme B): experiment (PMID 33592174)
- GZMH (granzyme H): experiment (PMID 33592174)
- NKG7 (natural killer cell granule protein 7): experiment (PMID 33592174)
- PRF1 (perforin 1): experiment (PMID 33592174)

Cell type: Cytotoxic T cell, Brain
Cell Ontology: CL:0000910
Papers: Inhibitory CD161 receptor identified in glioma-infiltrating T cells by single-cell analysis. Cell 2021 (PMID 33592174)
